hsa-miR-30c-1-3p (part 1 of 2)
Homo sapiens, DIANA-TarBase v9

Targets supported by HITS-CLIP (1447):
A2M AAK1 AAMP AATF ABCA1 ABCA2 ABCC3 ABCF2-H2BK1 ABHD12 ABHD13 ABI2 ABI3BP ABLIM3 ABRACL ABTB3 ACACB ACAD9 ACIN1 ACOT7 ACTB ACTL6A ACTR10 ADAM17 ADCY2 ADCY3
ADCY6 ADCY7 ADSS2 AFDN AFTPH AGGF1 AGPAT4 AHDC1 AHI1 AK1 AK4 AK5 AKAP1 AKAP10 ALCAM ALDOA ALDOC ALKBH7 ALMS1 AMBRA1 AMER2 AMIGO2 ANAPC2 ANGEL1 ANGEL2
ANK1 ANK2 ANK3 ANKHD1 ANKHD1-EIF4EBP3 ANKRD11 ANKRD34A ANKRD34B ANKRD45 ANKRD50 ANKS1A ANO6 ANTXR2 ANXA2 AOPEP AP2A1 AP3M1 AP4E1 APBB2 ARF6 ARHGAP26 ARHGAP29 ARHGAP31 ARHGAP32 ARHGAP42
ARHGAP5 ARHGEF17 ARHGEF7 ARID1B ARIH2 ARL4C ARL5A ARL6IP1 ARL8B ARMCX2 ARMCX3 ARMH3 ARNT ARNT2 ARPP19 ARRDC3 ASPH ASPNAT ASTN1 ATF2 ATG2A ATG2B ATG7 ATM ATP1A2
ATP1A3 ATP5PB ATP6AP1 ATP6V0A1 ATP6V0C ATP6V1B2 ATP8B2 ATXN7 ATXN7L1 AUP1 AUTS2 AXL B3GALT1 BABAM2 BAIAP2 BAP1 BAZ1A BAZ2B BBS10 BCAR1 BCAT1 BCKDHA BCKDK BCR BDNF
BDP1 BICC1 BIRC2 BLOC1S5-TXNDC5 BLTP1 BMI1 BMP1 BMS1 BNIP3L BPTF BRD2 BRD8 BRIP1 BRPF3 BTBD9 BTRC C1orf50 C2CD5 C3orf18 C5 C5orf22 C8orf34 CAB39 CADM2 CADPS2
CALD1 CAMK2A CAMKV CAMSAP1 CAPRIN2 CARMIL1 CARS1 CASD1 CASK CASKIN2 CAST CBX5 CBX6 CCDC117 CCDC127 CCDC57 CCDC88A CCND1 CCND3 CCNDBP1 CCNE2 CCNT2 CCPG1 CCT6A CCT7
CD59 CD83 CDC23 CDC27 CDC42 CDC42BPA CDC42BPB CDC45 CDC5L CDCA8 CDH11 CDH13 CDYL2 CELSR1 CEMIP CENPI CENPO CENPQ CEP250 CEP63 CEP83 CHD9 CHSY1 CIB1 CIT
CLASP2 CLCN2 CLCN3 CLCN6 CLIC4 CLINT1 CLVS1 CMIP CNDP2 CNKSR2 CNOT11 CNP CNTN1 CNTN5 CNTNAP2 COBLL1 COCH COG5 COMT COPB2 COPE COPS7A CORO1C COX6A1 COX7B
CPEB2 CPEB3 CPNE8 CPSF6 CPT1B CRBN CRCP CREB3L1 CROT CRY2 CRYBG3 CSF1 CSF3 CSGALNACT1 CSK CSNK1A1L CSNK1G1 CSPG4 CSRNP2 CSRNP3 CSTPP1 CTBP1 CTDSPL CTNNBL1 CTPS1
CTSA CYP46A1 CYRIB DAAM1 DAAM2 DCAF13 DCDC2 DCHS1 DCLK2 DCN DCPH1 DCTN1 DCTPP1 DCUN1D1 DCUN1D3 DDB1 DDR1 DDR2 DDX10 DDX31 DDX6 DECR1 DEDD2 DENND1B DENND2C
DENND4C DEPDC1B DEPDC5 DERA DES DGKG DGKH DHDDS DHX35 DHX9 DIDO1 DKK3 DLC1 DLG2 DLGAP1 DMD DMTF1 DMXL1 DNAAF5 DNAH14 DNAJB6 DNAJC10 DNAJC14 DNAJC16 DNAJC5
DNER DNM1 DNM3 DNMBP DOCK1 DOCK4 DOCK5 DOCK7 DOP1A DOP1B DORIP1 DPY19L4 DPYSL3 DSP DTNA DTNB DUSP1 DUSP16 DUSP3 DXO DYNC1LI1 DYRK1A DZIP3 E2F5 EDEM1
EDEM3 EDIL3 EEF1A2 EFEMP1 EFNB2 EFR3B EGFR EGR1 EGR3 EHBP1 EHD1 EHD2 EIF1B EIF2A EIF2B4 EIF5B ELAVL4 ELF1 ELF2 ELL2 ELMOD2 ELOVL2 ELP3 ELP6 EMC1
EMC3 EML5 EMP1 ENPP4 ENSG00000188223 ENSG00000241489 ENSG00000249141 ENSG00000249319 ENSG00000250349 ENSG00000256566 ENSG00000256861 ENSG00000257411 ENSG00000258465 ENSG00000258790 ENSG00000258830 ENSG00000259900 ENSG00000260342 ENSG00000260371 ENSG00000264187 ENSG00000264324 ENSG00000267303 ENSG00000267618 ENSG00000267699 ENSG00000269590 ENSG00000272410
ENSG00000272897 ENSG00000273398 ENSG00000283228 ENSG00000283321 ENSG00000283761 ENSG00000284952 ENSG00000285000 ENSG00000285238 ENSG00000285505 ENSG00000285589 ENSG00000285708 ENSG00000285777 ENSG00000285827 ENSG00000285953 ENSG00000286098 ENSG00000286132 ENSG00000286239 ENSG00000288683 ENSG00000288721 ENSG00000288841 ENSG00000289027 ENSG00000289685 ENSG00000289694 ENSG00000290230 ENSG00000290315
ENTPD3 EOMES EP400 EPPK1 ERC2 ERCC4 ERMP1 ERO1A ESCO1 ESRP2 ETF1 ETFDH ETV5 EVI5 EVL EVPL EXO1 EXOC5 EXOSC6 EZH1 FA2H FAM117B FAM120C FAM13B FAM169A
FAM199X FAM50A FAM8A1 FAR1 FARS2 FAT3 FAT4 FBXL17 FBXL4 FBXO48 FBXW9 FCHO2 FERMT2 FEZ1 FEZ2 FGF1 FGF12 FGF13 FHDC1 FHOD1 FIG4 FKBP15 FKBP3 FLCN FNIP1
FOXA1 FOXL2 FOXO3 FOXP1 FOXP2 FOXRED2 FRMD4A FRRS1 FRS2 FRY FST FUS FUT8 FUT9 FZD6 GABBR2 GABPB1 GABRA1 GABRA2 GAD2 GAK GALK2 GALNT13 GALNT15 GAMT
GAP43 GBA2 GDF11 GDI1 GFM2 GFPT1 GFPT2 GFRA1 GGA1 GGNBP2 GID8 GIGYF2 GINM1 GJA1 GKAP1 GLCCI1 GLG1 GLI3 GLRB GNAI2 GNAL GNAO1 GNAQ GNB4 GNG4
GNG5B GOLGA8A GOLGB1 GOSR1 GOT1 GPBP1 GPBP1L1 GPD2 GPR137 GPR137C GPR143 GPR155 GPR162 GPR22 GPSM2 GRAMD2B GREB1 GRHPR GRIA1 GRIA2 GRIA3 GRIN2A GRIN2B GRM1 GRM5
GRM7 GSN GTF2H1 GTF3C3 GTF3C4 GTPBP4 GUCY1A1 H4C2 HDAC9 HDGFL2 HECTD4 HECW2 HGS HIP1R HIVEP2 HMGA2 HMGB2 HMGXB3 HNRNPA3 HNRNPUL2 HNRNPUL2-BSCL2 HOMER1 HOOK3 HOXC11 HPS3
HS3ST4 HSD17B12 HSPA12A HSPA14 HSPA2 HSPB1 HSPD1 HSPG2 HTATIP2 HTD2 HTT HYLS1 IBTK IDE IDH1 IDS IGF2BP1 IGF2BP3 IGHMBP2 IGIP IGSF9B IKBKG IKZF2 ILK ING3
ING4 INPP4B INPP5B INPPL1 INSIG2 INTS14 INTS6 IPMK IPO13 IPPK IQGAP1 IRF2BP2 IRX5 ISG20L2 ITCH ITGB5 ITPR3 ITSN1 JAK2 JAKMIP2 JMJD4 JOSD1 JUNB JUND KANSL2
KARS1 KAT2B KAT7 KBTBD2 KCNAB2 KCNJ2 KCNQ2 KCNQ5 KCTD12 KDF1 KDM1B KDM3B KDM4A KDM5B KEAP1 KHDC4 KIAA0232 KIAA0319 KIAA0513 KIAA0586 KIAA1217 KIAA1549 KIF11 KIF13A KIF16B
KIF21A KIF22 KIF24 KIF2A KIF3B KIF5A KIF5C KIN KIRREL1 KLF11 KLF2 KLF3 KLF4 KLHL11 KLHL12 KLHL31 KLHL5 KMT2B KNTC1 KPNA3 KPNA5 KRIT1 L1CAM L3MBTL3 LAMC1
LARP1B LARS1 LAS1L LBR LCMT2 LDB3 LGALS8 LIG4 LIMCH1 LIN52 LIN9 LIPH LIX1L LLGL1 LLGL2 LMBRD2 LMLN LPIN2 LRBA LRIG2 LRP1 LRP12 LRP1B LRP8 LRRC1
LRRC7 LRRC8D LRRK2 LRRN3 LSM12 LTBP1 LTN1 LUC7L LYPLA1 LYSMD2 LYSMD3 MACF1 MAD2L2 MAEA MAGED1 MAGED2 MAGI1 MAGI2 MAN2A1 MAN2A2 MAN2B1 MANBA MANF MAP1A MAP2
MAP2K1 MAP2K4 MAP4K4 MAPK14 MAPK8IP2 MAST2 MAST4 MASTL MATR3 MBIP MBOAT1 MBOAT2 MCL1 MCM3AP MCTP1 MDFIC MED12L MED19 MED25 MED26 MEGF9 MESD METAP1 METAP2 METTL16
METTL3 MFF MFN2 MFSD12 MGAT2 MGME1 MIA3 MICAL3 MINAR1 MINPP1 MIOS MIS18BP1 MLLT10 MLLT11 MLLT6 MLST8 MLXIPL MMP14 MMP3 MOAP1 MPI MPPED1 MPV17 MPZL3 MREG
MRFAP1 MRFAP1L1 MRPS18C MRPS23 MRPS27 MRPS34 MRTFB MSH2 MSH6 MSMO1 MT1E MT1M MTCH1 MTERF3 MTF2 MTMR4 MTURN MTX3 MYADM MYCBP2 MYEF2 MYH10 MYH7B MYLK MYO19
MYOF MYPOP NAA15 NAA25 NADSYN1 NAGK NAP1L5 NAPEPLD NAT10 NAV1 NCAM2 NCKAP1 NCOA3 NCOR2 NDFIP1 NDFIP2 NDUFA10 NDUFA9 NDUFS1 NECTIN2 NEDD1 NEFM NEK6 NELFB NELFCD
NEO1 NEXN NF1 NFE2L2 NFX1 NFYA NFYB NHLRC3 NID1 NIF3L1 NIPA2 NIPSNAP2 NKAPD1 NLK NLN NMNAT2 NOL4L NOL9 NOMO1 NOMO3 NOP9 NPAT NPC2 NPEPPS NPRL3
NPTXR NPY1R NRGN NRN1 NSUN2 NT5C1B-RDH14 NT5DC1 NT5DC3 NTPCR NUCKS1 NUP155 NUP160 NUP205 NUP214 NUP43 NUP54 NUP88 NXF1 NXPE3 NXPH3 OGA OGDH OLR1 ORC1 OSBP
OSBPL8 OSER1 OTULIN PA2G4 PADI2 PAIP2 PALM2AKAP2 PALS1 PALS2 PAN2 PANX2 PAPOLG PAPPA PAPSS1 PAQR8 PARP6 PARPBP PASK PAX7 PAX9 PCBP4 PCCB PCDH1 PCDHA1 PCDHA10
PCDHA11 PCDHA12 PCDHA13 PCDHA2 PCDHA3 PCDHA4 PCDHA5 PCDHA6 PCDHA7 PCDHA8 PCDHA9 PCDHAC1 PCDHAC2 PCDHGA1 PCDHGA10 PCDHGA11 PCDHGA2 PCDHGA3 PCDHGA4 PCDHGA5 PCDHGA6 PCDHGA7 PCDHGA8 PCDHGA9 PCDHGB1
PCDHGB2 PCDHGB3 PCDHGB4 PCDHGB5 PCDHGB6 PCDHGB7 PCDHGC3 PCDHGC4 PCDHGC5 PCGF2 PCGF5 PCIF1 PCLO PCMTD1 PCTP PCYOX1L PCYT1B PDE3B PDE4B PDE8B PDK1 PDS5A PEG10 PER2 PFKL
PGP PGRMC2 PHF1 PHF2 PHF20L1 PHF3 PHIP PHLPP1 PHPT1 PHTF2 PI4K2B PI4KA PIGM PIK3R1 PITPNB PKNOX1 PLA2G15 PLBD1 PLCB1 PLCL1 PLEKHA1 PLEKHA3 PLEKHG1 PLEKHG6 PLEKHH1
PLEKHM2 PLP2 PLS1 PLS3 PLSCR3 PLXDC2 PLXNA4 PLXNB2 PMAIP1 PMS1 PNMA8A PNPLA6 PODXL POLE2 POLE4 POU6F2 PPIL1 PPM1G PPP1CB PPP1R12A PPP1R12B PPP1R16B PPP1R3C PPP1R9A PPP2R1A
PPP2R1B PPP2R3A PPP2R5C PPP3R1 PPP4R1 PPP4R3A PPP6R3 PRDM15 PRDX3 PREP PRICKLE2 PRKAG2 PRKCA PRKCE PRKD2 PRKRA PRMT7 PRODH PRP4K PRPF39 PRR14L PRRC2B PSD3 PSENEN PSIP1
PSMA5 PSMA6 PSMD5 PSME3IP1 PTAR1 PTBP3 PTCD3 PTDSS2 PTGFRN PTGS2 PTP4A1 PTPN12 PTPN9 PTPRD PTPRF PTPRG PTPRK PTPRN PTPRN2 PTPRZ1 PUDP PUF60 PURG PYROXD1 PYROXD2
R3HDM1 R3HDM2 RAB25 RAB2A RAB32 RAB3GAP2 RAB5C RABEP1 RABGAP1 RABIF RAC1 RAD51AP1 RAD51D RAF1 RAI14 RALGAPA2 RALGAPB RAP1GAP RAP1GDS1 RAPGEF1 RAPGEF6 RASA2 RASAL2 RASGRP1 RAVER1
RAVER2 RBBP7 RBFOX1 RBFOX2 RBM12 RBM14-RBM4 RBM18 RBM22 RBM25 RBM26 RBM6 RBMS1 RBPMS2 RBX1 RCAN2 RDH14 RELB RELN RFC1 RFFL RFK RGS5 RHOB RHOT1 RIPK1
RLIM RNASET2 RND1 RNF115 RNF14 RNF145 RNF168 RNF214 RNF220 RNFT1 RNPEP ROBO1 RORA RORB RP2 RPL14 RPL22L1 RPL27 RPN2 RPP14 RPS6KA5 RPS6KB1 RRAGA RRAS RRBP1
RRM1 RRP1B RTKN RTN1 RWDD1 RYR2 SAP18 SAP30L SAR1A SATB1 SCAF11 SCARB2 SCD SCG2 SCG3 SCML2 SCN1A SCN1B SCN3B SCO1 SCRIB SCRT2 SCYL3 SDAD1 SDC3
SDHAF3 SEC24A SEC24C SEC24D SECISBP2L SEL1L SELENOP SEMA4A SEMA6C SENP3-EIF4A1 SEPTIN2 SERAC1 SERPIND1 SESN2 SETD1A SETD9 SFN SH2B3 SH3GLB1 SH3KBP1 SH3PXD2A SH3RF1 SHCBP1 SHMT1 SIRAL1
SIRT1 SLAIN1 SLAIN2 SLC10A3 SLC11A1 SLC12A5 SLC16A7 SLC17A5 SLC1A2 SLC23A2 SLC24A2 SLC25A16 SLC25A19 SLC25A6 SLC2A4RG SLC33A1 SLC35F5 SLC35G2 SLC44A5 SLC4A7 SLC6A1 SLC6A11 SLC6A14 SLC71A1 SLC7A11
SLC7A6 SLC9A2 SLITRK2 SLMAP SMAD5 SMARCAD1 SMARCC2 SMG5 SMG8 SMIM10L1 SMIM13 SMOC2 SMPD4 SMURF2 SNAI2 SNAP91 SNX16 SNX25 SNX27 SNX33 SORBS2 SORT1 SP4 SPAG9 SPAST
SPATS2L SPDEF SPECC1L SPG11 SPIN1 SPIRE1 SPOCK1 SPOCK2 SPOCK3 SPOP SPOPL SPTB SPTBN1 SQLE SRFBP1 SRGAP3 SRP68 SRPK1 SRSF3 SSH2 ST6GALNAC6-1 ST8SIA3 STAM STAMBP STARD3
STARD4 STIL STK38L STK40 STRN STRN3 STT3B STXBP1 SUGP2 SUPT20H SURF4 SYF2 SYNC SYNE1 SYNE2 SYNJ1 SYNPO2L SYP SYT14 TACC1 TACC2 TAF10 TAF13 TAGLN3 TANC1
TANC2 TARDBP TARS2 TASOR TASOR2 TBC1D17 TBC1D23 TBC1D4 TBC1D9B TBCEL TCP1 TDRD7 TDRKH TECPR1 TENM1 TENM2 TENT4A TENT4B TERF2IP TET3 TGFBI TGFBR1 TGFBR3 THADA THAP11
THAP4 TIAL1 TIAM1 TIAM2 TIMM17A TIMM44 TIMP3 TIPARP TLCD4 TLK2 TLN1 TLN2 TMCC1 TMEM128 TMEM132B TMEM170B TMEM178B TMEM184B TMEM237 TMEM248 TMEM256-PLSCR3 TMEM38B TMF1 TMSB4X TNFRSF21
TNK2 TNKS2 TNRC18 TNS4 TOGARAM1 TOMM70 TONSL TOP2B TOPORS TP53BP1 TPR TPTEP2-CSNK1E TRAFD1 TRIB2 TRIM23 TRIM32 TRIP12 TRIP13 TRPM4 TSHZ1 TSNAX TSNAX-DISC1 TSPAN2 TSPAN7 TSPYL4
TSPYL5 TSSC4 TTBK2 TTC28 TTC7B TTF2 TTLL5 TTLL7 TTN TUB TUBA8 TUBGCP5 TULP4 TUT7 UBA2 UBA6 UBAP2 UBASH3B UBE2H UBE3A UBE4B UBL7 UBQLN2 UBR2 UCHL5
UEVLD ULK1 UNC80 UQCRC2 USP10 USP28 USP32 USP48 USP49 USP6NL USP8 USPL1 UTRN VAC14 VANGL1 VAV2 VDAC3 VEGFB VEZF1 VIM VIRMA VPS13B VPS13D VPS16 VPS33A
VPS8 VSTM2A VTA1 VTI1B WAPL WDFY2 WDFY3 WDR11 WDR36 WDR47 WDR53 WDR75 WIPF1 WIPF2 WRNIP1 WTAP WWC2 WWC3 XAB2 XPO6 XPO7 XXYLT1 YAF2 YME1L1 YPEL5
YWHAG YWHAZ ZBED1 ZBED8 ZBTB11 ZBTB37 ZBTB44 ZBTB49 ZC3H15 ZC3H18 ZC4H2 ZCCHC10 ZCCHC4 ZCCHC8 ZDHHC13 ZDHHC7 ZEB2 ZFHX4 ZFP1 ZFYVE9 ZHX2 ZMYM2 ZMYM3 ZMYM4 ZMYM5
ZMYND11 ZMYND19 ZNF133 ZNF207 ZNF367 ZNF383 ZNF415 ZNF441 ZNF503 ZNF667 ZNF687 ZNF697 ZNF768 ZNF84 ZNF844 ZNRF1 ZRANB2 ZSWIM1 ZSWIM6 ZW10 ZYG11A ZYG11B

Targets supported by HITS-CLIP, PAR-CLIP (826):
ABCF1, ABCF2, ABHD2, ABL2, ACACA, ACBD3, ACSL3, ACVR1B, ADAM10, ADAR, ADD2, ADGRL2, ADIPOR2, AFF4, AGAP1, AGL, AGO2, AHCYL1, AKAP11, AKAP13, AKAP8L, AKIRIN1, ALG3, AMMECR1L, ANKRD12,
ANKRD13C, ANKRD17, ANKRD40, ANKRD52, AP1G1, AP2B1, APEX1, APP, AQR, AR, ARFGEF2, ARFGEF3, ARFIP1, ARHGEF12, ARID1A, ARID2, ARID4A, ARID5B, ARIH1, ARK2N, ARL5B, ARPC2, ARPC3, ARPC5, ASAP1,
ASAP2, ASCC3, ASXL2, ATF7IP, ATL1, ATP1A1, ATP2A2, ATP2B1, ATP2B4, ATP5F1B, ATP5PD, ATP6V1A, ATP8A1, ATXN1, ATXN10, ATXN1L, ATXN2, ATXN2L, ATXN7L3, ATXN7L3B, B4GALT6, BACH2, BAG6, BAHCC1, BAZ1B,
BAZ2A, BCL2L1, BCL2L11, BCL9, BCL9L, BCORL1, BIRC6, BLTP2, BLTP3B, BMPR2, BRAF, BRAP, BRD4, BRI3BP, BRIX1, BRWD1, BTBD3, BTBD7, BTF3L4, BTG1, BTG2, BUB3, CACUL1, CAND1, CANT1,
CANX, CAPZA1, CASC3, CAT, CBL, CBX2, CCAR1, CCAR2, CCDC6, CCND2, CCNI, CCNT1, CD47, CDC25A, CDC73, CDCA2, CDCP1, CDH2, CDK13, CDK2, CEP192, CEP350, CERS2, CFLAR, CHD1,
CHD2, CHD3, CHD4, CHD6, CHD7, CIP2A, CIZ1, CKAP5, CKS2, CLEC2D, CLIC1, CLMN, CLPTM1, CLSTN1, CLUH, CNNM4, CNOT1, CNOT3, CNOT4, CNOT6, CNOT6L, CNOT9, CNTNAP1, COG4, COG8,
COL12A1, COPS2, COPS7B, COQ10B, CPD, CPS1, CREBBP, CSDE1, CSE1L, CSNK1A1, CSNK1E, CSTF1, CTDSPL2, CTNNB1, CTTNBP2NL, CUL3, CXCL12, CYFIP2, DAG1, DAPK1, DCAF1, DCAF5, DCAF8, DCBLD2, DCP1A,
DCP2, DCUN1D4, DDHD2, DDX3Y, DENND4B, DHPS, DHX15, DHX29, DHX30, DIAPH1, DICER1, DIS3L, DLAT, DLG5, DMXL2, DNAJB1, DNM2, DOCK6, DOLK, DPP9, DPYSL2, DR1, DROSHA, DSEL, DSG2,
DST, DTL, DUSP4, DUSP5, DYNLL2, E2F3, E2F7, EARS2, EFNA1, EHD4, EI24, EIF1AD, EIF3B, EIF3D, EIF3H, EIF4EBP2, EIF4ENIF1, EIF4G1, EIF6, ELF4, EMC8, EML4, EMSY, ENSG00000260272, ENTPD6,
EP300, EPB41, EPHX1, EPS8, ERAL1, ERBIN, ESYT1, ESYT2, EXT1, EXT2, EXTL3, EYA3, FAM120A, FAM20B, FAM222B, FARSA, FARSB, FBL, FBXL16, FBXW5, FCHSD2, FDFT1, FEM1B, FEM1C, FGF2,
FHIP1A, FKBP9, FLOT1, FN1, FNBP1, FNDC3A, FOXJ2, FOXJ3, FOXK2, FOXM1, FOXP4, FRAT2, FRMD6, FRYL, FZD7, FZR1, G3BP2, GALNT10, GAN, GAPDH, GARS1, GATA6, GATAD2B, GCN1, GHITM,
GIGYF1, GNPTAB, GNS, GOLPH3, GORASP2, GPAA1, GPN2, GPRC5B, GRHL2, GRK2, GRWD1, GSPT1, GTF2A1, GTF3C1, GTF3C2, H2AC8, H2BC4, HADHA, HCFC1, HIF1AN, HIP1, HIPK1, HIPK2, HIPK3, HK1,
HM13, HMBOX1, HMG20A, HMGXB4, HNF1B, HNRNPA0, HNRNPK, HNRNPL, HNRNPUL1, HOXB9, HS6ST3, HSP90AB1, HSPA4, HSPH1, HUWE1, HYCC2, IDH2, IGF1R, IGFBP5, IGSF8, ILF3, INSR, INTS2, INTS5, INTS7,
IPO9, IRS1, ITPK1, ITPR2, JADE1, JAK1, JMY, JUP, KANSL1, KATNAL1, KCMF1, KCNC1, KDELR1, KDM1A, KDM2A, KDM6A, KHSRP, KIF3A, KLF12, KLF7, KLF9, KLHL15, KLHL24, KMT2A, KMT2C,
KMT2D, KPNA1, KPNB1, LAMTOR1, LARP1, LARP4, LASP1, LCA5, LCOR, LDHA, LDLRAD4, LEMD3, LIFR, LIG1, LMNB1, LNPEP, LOC112694756, LOC128125822, LONP2, LPCAT3, LRATD2, LRCH4, LRPPRC, LRRC41, LRRC58,
LRRN1, MACROH2A1, MADD, MAML1, MANBAL, MAP1B, MAP1LC3B, MAP3K14, MAP3K9, MAP7D1, MAPK1, MAPK1IP1L, MAPK3, MAPK6, MAPK8IP3, MARCHF6, MARCKSL1, MARF1, MAT2A, MBD2, MBNL1, MBP, MBTD1, MCM7, MDN1,
MED1, MED13, MED13L, MED15, MED16, MEF2A, MEF2D, MEST, MFHAS1, MGA, MGAT4B, MIDEAS, MIER1, MIER3, MITF, MNT, MORF4L2, MRPL24, MRPS30, MRPS5, MSI2, MSL1, MT-CO1, MT-ND2, MT-ND4,
MTA2, MTDH, MTMR3, MTPN, MYBL2, MYH9, MYLIP, MYO5A, NADK2, NBEA, NBEAL1, NCAPD2, NCAPD3, NCOA1, NCOA2, NCOA5, NCOA6, NFAT5, NFATC3, NFIA, NFIC, NHP2, NIBAN1, NIN, NIPBL,
NKRF, NKTR, NMT1, NNT, NOTCH2, NR1D2, NR3C1, NRDC, NSUN3, NSUN5, NUFIP2, NUMA1, NUP153, NUP188, NUP210, NUP50, NUP98, OCRL, OGT, ORC3, OSBPL9, OTUB1, OXR1, PACS1, PAN3,
PARP4, PATL1, PCBP1, PCBP2, PCDHGA12, PCNP, PCNX1, PDE4A, PDIA4, PDK3, PDSS2, PDZD8, PEA15, PGM3, PHC3, PHF14, PHKB, PHLPP2, PI4KB, PIAS1, PICALM, PIGT, PIP4K2A, PIP4K2C, PIP4P1,
PITPNM2, PITRM1, PKP1, PLAGL2, PLBD2, PLCG1, PLD3, PLEC, PLK4, PLXNB1, PMEPA1, POGZ, POLK, POLR3D, POMGNT1, POMK, POU2F1, PPFIA1, PPP1R15B, PPP1R18, PPP4R3B, PPT1, PPT2, PRDM1, PRDM2,
PRDM4, PRKACB, PRKCB, PRKD3, PRKDC, PRMT5, PRORP, PROSER1, PRPF6, PRPF8, PRRC2A, PRRC2C, PSMB2, PSMB3, PSMD2, PSMD3, PSME3, PSME4, PTBP1, PTK2B, PTP4A2, PTPN11, PUM1, PUM2, PURA,
PUS7, PWWP2A, PYGB, QSER1, RAB5B, RAB6A, RAD54L2, RAN, RANBP2, RAP2A, RAPGEF2, RASSF3, RASSF8, RBM15, RBM15B, RBM23, RBM28, RBM39, RC3H2, RCOR1, RELCH, REV3L, REXO1, RFX7, RHOBTB1,
RICTOR, RIF1, RMDN1, RMND5B, RNF11, RNF139, RNF216, ROCK2, RPA1, RPL8, RPRD2, RPS5, RREB1, RRP12, RSBN1, RSBN1L, RTN4, RUSC2, RXRB, SACK1G, SAMD4B, SAMD8, SAP130, SBNO1, SDHB,
SEC23IP, SEC61A1, SEMA3C, SEMA4C, SENP3, SERBP1, SERINC1, SESN3, SESTD1, SETD1B, SETD2, SETD5, SEZ6L2, SF3B2, SF3B3, SF3B4, SGK1, SGPP2, SGSH, SH3BGRL3, SH3BP4, SHANK2, SHC1, SIK2, SIK3,
SIPA1L1, SIPA1L3, SKI, SLC12A2, SLC25A36, SLC35B1, SLC38A1, SLC44A1, SLC45A4, SLC5A3, SLC7A1, SLC7A2, SMAD1, SMAD2, SMAD4, SMARCD1, SMC1A, SMG1, SMG7, SNRNP200, SNRPD1, SNTB1, SNTB2, SNX12, SNX17,
SOAT1, SOCS7, SON, SOX12, SP1, SPAG5, SPATA2, SPEN, SPG21, SPINDOC, SPINT1, SPPL3, SPRED2, SPRY4, SPTAN1, SREBF2, SRF, SRGAP1, SRPRA, SRRM1, SRRM2, SRSF1, SRSF2, SSR2, ST14
